negative regulation of meiotic nuclear division
Homo sapiens, Harmonizome dataset GO Biological Process Annotations 2023

Link: http://amigo.geneontology.org/amigo/term/GO_0045835
Set type: biological process
Association: gene-biological process associations from curated gene annotations
Measurement: association by literature curation

Genes (7):
DMRT1, ERCC4, FBXO43, FBXO5, HORMAD1, NANOS2, TRIP13
